ZNF317 (zinc finger protein 317)
Homo sapiens, ChEA3 tissue library, liver

Content: genes co-expressed with the factor in samples of this tissue

Co-expressed genes (300):
GAPVD1, ADAM17, TRIP12, KLHL11, CAB39, R3HCC1L, ZBED4, BICD2, ZBTB34, ZNF227, PTP4A2, ZSCAN12, RC3H2, JARID2, E2F3, DENND4C, AKAP10, PRDM4, CDYL, CNOT6, RNF6, M6PR, EIF3A, TATDN2P2, DCLRE1B,
ZNF473, KIDINS220, TRAPPC10, SBNO1, SENP5, ZFR, TLN1, HNRNPK, AGTPBP1, CHST11, SART3, SLC7A5P1, POLR2M, KDM3B, TEX10, HK1, ANKRD27, UBXN7, VIRMA, NRF1, TOP2B, ANAPC1, SF3B3, CNOT1, DPP8,
DNM1L, SENP1, IARS1, ZNF207, MCMBP, SMU1, SCAF8, STRN, FOXJ2, DHX15, LARS1, RLIM, ETF1, MATR3, BAG5, PHF20, G3BP2, UBR5, FBXO45, SMCR8, TUBB8P1, USP22, GTF3C4, PMS2, DCAF7,
FBXO42, ATP7A, KLHL18, INTS2, EXOC4, FOCAD, TMPPE, MTHFD2, NSFP1, SMARCAD1, OXCT1, KPNB1, KIF24, KDM5A, QRICH1, TSR1, RCC2, CAMSAP1, RNF34, EIF4G2, HAUS6, RECQL, ZNF45, PDCL, CHD8,
SUPT16H, SMARCA5, ZNF594, RNF4, ZNF699, ZNF8-ERVK3-1, OGFOD1, VPS35L, ACTR2, CRKL, TBC1D5, GATAD2A, RABGAP1, AMBRA1, DCAF16, MAK16, NSMAF, GALNT10, RAB39B, CCNT1, TCF12, KIAA0753, VANGL1, ADCY7, ACTR8,
HIPK1, TGFBRAP1, DDB1, SF3B1, TLK2, RNF216, ZNF235, GTF2H1, NUP153, PCYT1A, ZNF14, MARK3, STXBP5, WDR82, NSD1, NOL8, DOCK11, CLCN3, DHX40, CTCF, SPECC1, ZBTB2, RPL7AP10, PRR14L, TGS1,
CTBP2, AREL1, NAA15, CAND1, RANBP2, CAPRIN1, CLASP1, IQCB1, POLR2B, RNF24, MTMR2, ZNF286A, DHX9, APC, ZNF12, USP37, GTF3C1, CDK13, HEATR1, CPAP, RCOR1, ECPAS, AC084219.2, NUP93, ZNF398,
SEC14L1P1, PIKFYVE, TCERG1, RBM15, USP32P3, SPTLC1, TP53BP1, PACC1, SUZ12, POLR1A, CHST10, TRAF6, DDX20, STK24, CHD4, GNA13, USP34, ZNF175, ZNF146, SP4, HEATR6, GEMIN5, GALC, OGA, MKRN2,
NCBP1, ZNF285, ZNF229, SLC71A2, G3BP1, TET3, DNTTIP2, MTF2, NUP58, AP2B1, ZFP91, LARP1, ZNF484, ARHGAP19, MAPK14, DSTYK, PI4K2A, CCDC136, PCNX4, R3HDM1, EPRS1, CSNK2A2, SLC39A10, CNTF, WDFY1,
FAM168B, PTBP3, KANSL2, MLC1, RLF, EXOC1, ZNF625, NCOA1, FBXO34, POLR3A, MADD, RP11-613C6.4, INTS6L, S100PBP, PIAS1, PUM1, EEF2, CLTC, BCAT1, ZGRF1, GARS1, POLR3D, XPO6, VPS41, ZNF184,
MIS18BP1, FEM1A, IPO5, FOXK1, VPS39, CBL, DDX6, DHX38, RBBP4, SMG8, AGO2, ACAP2, NUDT21, GS1-124K5.12, BRAP, CCP110, BTRC, BRWD3, MSN, SINHCAF, KCTD10, LRP12, JAK2, ATP11B, FAR1,
CCNJP2, PDS5A, KDM1A, NEDD1, HMGXB3, WDR43, DCP2, FUBP1, WASF2, RP11-673E1.3, PMAIP1, ATP6V1B2, ZNF426, POP1, XKR6, RAB3GAP1, CAPZA1, SRGAP2D, ICE1, USP32, COPS3, USP7, NUP205, DR1, ATXN1L
